Organism: Danio rerio
Source: Gene Ontology annotations
Aspect: biological process
Evidence codes: ISS sequence or structural similarity

Genes annotated directly (1):
- ddx46 (DEAD-box helicase 46): involved in, ISS

GO term: U2-type prespliceosome assembly
The aggregation, arrangement and bonding together of a set of components to form an U2-type prespliceosome.
Identifier: GO:1903241
Synonyms: major prespliceosome assembly; major prespliceosome formation; U2-type prespliceosome formation
Parent terms: is a spliceosomal complex assembly
